Gene group: Acyl to alkyl acyltransferases (AAKGT)
Species: Drosophila melanogaster
Database: FlyBase gene groups
Identifier: FBgg0001202
Parent terms: subgroup of Acyltransferases (AT)

Members (4):
ATPCL, Hmgs, CG14740, kdn
